Organism: Homo sapiens
Source: Enrichr library Rummagene transcription factors
Set type: gene sets mined from supplementary tables of open-access papers
Resource: https://rummagene.com/

Genes (237):
ADAM10, ADAM12, ADAM9, ADAMTS5, ADD3, ADGRF5, AKAP13, ANKIB1, ANTXR1, APBB2, ARL4C, ASAP1, ATF2, ATP6AP2, ATPAF1, BIRC6, BLZF1, BMI1, BMP2K, BMPR2, BPTF, CAMK2D, CAMSAP2, CANX, CAPZA1,
CBX5, CCDC88A, CDC42, CDH11, CDK6, CEMIP2, CEP170, CFHR1, CFHR2, CHD9, CHN1, CHORDC1, CKAP5, CLASP2, CLCN3, COMMD3-BMI1, COPB2, CPD, CPNE3, CPSF6, CRKL, CTSO, CTSS, CYYR1, DAB2,
DCBLD2, DDX18, DDX5, DLG1, DNAJC3, DNTTIP2, DSE, EBF3, EEA1, EIF3A, EIF3I, EIF3L, ENPP2, EPHA4, ERGIC2, ETS1, EVI2A, F13A1, FAM133A, FAM133B, FBN1, FBXW7, FGFR1OP2, FKBP14, FNBP4,
FNDC3B, FSTL1, GARRE1, GAS2L3, GCC2, GFPT2, GJA1, GLO1, GLUD1, GLUD2, GMFB, GOLPH3, GOLT1B, GOPC, GPBP1, HAS2, HSPH1, HYCC1, IBTK, IFIT1, IFIT1B, IFT80, IL1R1, IL6ST, ITGA6,
ITGB8, JMJD1C, KRT5, KYAT3, LARP4, LIMA1, LIPA, LOX, LPAR6, LRRC17, MAF, MAP3K1, MAP3K7, MAP4K4, MDFIC, MED13L, MFSD1, MIB1, MME, MNDA, MYCBP2, MYO1B, NAT1, NAT2, NBN,
NCK1, NCOA3, NMD3, NREP, NUP160, ODF2L, OGT, OTUD4, PAK2, PAPOLA, PDGFRA, PHACTR2, PHF20L1, PHLDA1, PKIB, PLSCR1, PRICKLE1, PRRC2C, PRRX1, PTPN13, PTPRC, PYHIN1, QKI, RAB14, RAB3GAP2,
RAB6A, RAB6C, RAB6D, RANBP2, RAP2A, RBM39, RCN1, RND3, RSRC2, RYK, SCAF8, SCARB2, SCP2, SEC31A, SEL1L, SKAP2, SLC1A3, SLC25A36, SLC38A2, SLC6A15, SMG8, SMURF2, SNAI2, SOS1, SOX4,
SPARC, SPART, SPP1, SPRY1, SPTBN1, SSR1, STEAP4, STON2, SWAP70, TBC1D12, TBL1XR1, TCERG1, TCF12, TCF4, TEK, THAP12, TIA1, TIMP3, TLK2, TLR1, TM9SF3, TMCO1, TMED10, TMEM87B, TMOD3,
TMTC1, TNFAIP6, TNFSF4, TNKS2, TNPO1, TOLLIP, TRIM33, TTC14, TTC17, TTLL4, TUBA1A, TUG1, UAP1, UBTD2, UGCG, USO1, USP9Y, VCAN, VTA1, WASHC4, WASHC5, WDR36, WNT5A, XPO1, XPOT,
XRCC1, ZEB2, ZFC3H1, ZFHX4, ZFR, ZKSCAN1, ZMYM4, ZNF24, ZNF532, ZNF800, ZRANB2, ZYG11B

Set: PMC2820592-NIHMS144142-supplement-8.xls-LMS SAM 2-GENES HIGHLY EXPRESSED IN GROUP II LMS TP63
Study: PMC2820592
